Compound: BTA-243
Species: Homo sapiens
Database: Probes & Drugs

Targets (11):
- ADRA1A (adrenoceptor alpha 1A): cellular pActivity 5.94
- ADRA1B (adrenoceptor alpha 1B): cellular pActivity 5.94
- ADRA1D (adrenoceptor alpha 1D): cellular pActivity 5.94
- ADRA2A (adrenoceptor alpha 2A): cellular pActivity 5.94
- ADRA2B (adrenoceptor alpha 2B): cellular pActivity 5.94
- ADRA2C (adrenoceptor alpha 2C): cellular pActivity 5.94
- ADRB1 (adrenoceptor beta 1): biochemical pActivity 4.52
- ADRB2 (adrenoceptor beta 2): biochemical pActivity 4.1
- ADRB3 (adrenoceptor beta 3): agonist; biochemical pActivity 5.2; cellular pActivity 5.32
- ALOX15 (arachidonate 15-lipoxygenase): biochemical pActivity 4.6
- SMN1 (survival of motor neuron 1, telomeric): biochemical pActivity 6.25
